Gene list: Alkhumra hemorrhagic fever virus envelope protein
Species: Homo sapiens
Database: Enrichr library Virus-Host PPI P-HIPSTer 2020
Set type: human proteins that interact, or are predicted to interact, with a virus or viral protein
Resource: http://phipster.org/

Genes (51):
APP, ARF6, ARHGEF4, ATM, B2M, BAG3, BRCA1, CD8A, CTNNB1, DIAPH1, EGFR, ESR1, EZR, FASLG, FKBPL, FN1, GRB2, GRK2, HSP90AB1, HSPA4, HSPA5, HSPA8, KIR3DS1, LILRB1, LILRB2,
MSN, PFAS, PLEC, PSME2, PSME3, PTK2, PTPRB, RAD23B, RPL13, SFN, SRC, SRPK2, STAT1, STAT3, TLN1, TRIM28, TTN, UBD, VARS1, VCAM1, YWHAB, YWHAE, YWHAG, YWHAH, YWHAQ,
YWHAZ
